Organism: Danio rerio
Source: Gene Ontology annotations
Aspect: molecular function
Evidence codes: ISS sequence or structural similarity

Genes annotated directly (1):
- slc38a2 (solute carrier family 38 member 2): enables, ISS

Further genes annotated to more specific terms (1):
- slc38a7 (solute carrier family 38 member 7)

GO term: alanine:sodium symporter activity
Enables the transfer of a solute or solutes from one side of a membrane to the other according to the reaction: alanine(out) + Na+(out) = alanine(in) + Na+(in).
Identifier: GO:0015655
Synonyms: sodium:alanine symporter activity
Parent terms: is a amino acid:sodium symporter activity; is a organic acid:sodium symporter activity; is a alanine transmembrane transporter activity
Child terms with annotated genes: L-asparagine:sodium symporter activity (2); L-glutamine:sodium symporter activity (1)
